# Prostate cancer (part 1 of 2)

Organism: Homo sapiens
Source: miEAA, KEGG mature

microRNAs (1777):
hsa-let-7a-2-3p, hsa-let-7a-3p, hsa-let-7a-5p, hsa-let-7b-3p, hsa-let-7b-5p, hsa-let-7c-3p, hsa-let-7c-5p, hsa-let-7d-5p, hsa-let-7e-5p, hsa-let-7f-1-3p, hsa-let-7f-2-3p, hsa-let-7f-5p, hsa-let-7g-3p, hsa-let-7g-5p, hsa-let-7i-5p, hsa-miR-1-3p, hsa-miR-1-5p, hsa-miR-100-3p, hsa-miR-100-5p, hsa-miR-101-3p, hsa-miR-103a-3p, hsa-miR-103b, hsa-miR-105-5p, hsa-miR-106a-3p, hsa-miR-106a-5p,
hsa-miR-106b-3p, hsa-miR-106b-5p, hsa-miR-107, hsa-miR-10a-3p, hsa-miR-10a-5p, hsa-miR-10b-3p, hsa-miR-10b-5p, hsa-miR-1178-3p, hsa-miR-1178-5p, hsa-miR-1179, hsa-miR-1182, hsa-miR-1183, hsa-miR-1185-1-3p, hsa-miR-1185-2-3p, hsa-miR-1185-5p, hsa-miR-1193, hsa-miR-1197, hsa-miR-1199-3p, hsa-miR-1200, hsa-miR-1202, hsa-miR-1206, hsa-miR-1207-3p, hsa-miR-1207-5p, hsa-miR-122-5p, hsa-miR-1224-3p,
hsa-miR-1224-5p, hsa-miR-1225-3p, hsa-miR-1226-3p, hsa-miR-1226-5p, hsa-miR-1228-3p, hsa-miR-1228-5p, hsa-miR-1229-3p, hsa-miR-122b-3p, hsa-miR-122b-5p, hsa-miR-1233-3p, hsa-miR-1233-5p, hsa-miR-1234-3p, hsa-miR-1236-3p, hsa-miR-1237-5p, hsa-miR-1238-5p, hsa-miR-124-3p, hsa-miR-124-5p, hsa-miR-1243, hsa-miR-1244, hsa-miR-1245a, hsa-miR-1245b-3p, hsa-miR-1246, hsa-miR-1247-3p, hsa-miR-1248, hsa-miR-1249-5p,
hsa-miR-1250-3p, hsa-miR-1251-5p, hsa-miR-1252-3p, hsa-miR-1252-5p, hsa-miR-1253, hsa-miR-1255a, hsa-miR-1255b-5p, hsa-miR-1257, hsa-miR-1258, hsa-miR-125a-5p, hsa-miR-125b-1-3p, hsa-miR-125b-2-3p, hsa-miR-125b-5p, hsa-miR-126-3p, hsa-miR-1260a, hsa-miR-1260b, hsa-miR-1261, hsa-miR-1264, hsa-miR-1265, hsa-miR-1266-5p, hsa-miR-1267, hsa-miR-1268a, hsa-miR-1268b, hsa-miR-127-5p, hsa-miR-1270,
hsa-miR-1271-5p, hsa-miR-1273h-5p, hsa-miR-1275, hsa-miR-1276, hsa-miR-1277-5p, hsa-miR-1278, hsa-miR-128-1-5p, hsa-miR-128-3p, hsa-miR-1281, hsa-miR-1283, hsa-miR-1284, hsa-miR-1285-3p, hsa-miR-1287-5p, hsa-miR-1288-3p, hsa-miR-1288-5p, hsa-miR-129-1-3p, hsa-miR-129-5p, hsa-miR-1291, hsa-miR-1293, hsa-miR-1294, hsa-miR-1295b-5p, hsa-miR-1296-3p, hsa-miR-1296-5p, hsa-miR-1297, hsa-miR-1298-5p,
hsa-miR-1299, hsa-miR-1301-3p, hsa-miR-1302, hsa-miR-1303, hsa-miR-1304-3p, hsa-miR-1304-5p, hsa-miR-1305, hsa-miR-1307-3p, hsa-miR-130a-3p, hsa-miR-130a-5p, hsa-miR-130b-3p, hsa-miR-130b-5p, hsa-miR-132-3p, hsa-miR-132-5p, hsa-miR-1321, hsa-miR-1322, hsa-miR-1323, hsa-miR-1324, hsa-miR-133a-3p, hsa-miR-133a-5p, hsa-miR-133b, hsa-miR-134-3p, hsa-miR-134-5p, hsa-miR-1343-3p, hsa-miR-1343-5p,
hsa-miR-135a-5p, hsa-miR-135b-5p, hsa-miR-136-5p, hsa-miR-137-3p, hsa-miR-138-5p, hsa-miR-139-3p, hsa-miR-139-5p, hsa-miR-140-5p, hsa-miR-141-3p, hsa-miR-141-5p, hsa-miR-142-3p, hsa-miR-142-5p, hsa-miR-143-3p, hsa-miR-143-5p, hsa-miR-144-3p, hsa-miR-144-5p, hsa-miR-145-3p, hsa-miR-145-5p, hsa-miR-1468-3p, hsa-miR-146a-3p, hsa-miR-146a-5p, hsa-miR-146b-3p, hsa-miR-146b-5p, hsa-miR-1470, hsa-miR-147a,
hsa-miR-148a-3p, hsa-miR-148a-5p, hsa-miR-148b-3p, hsa-miR-149-3p, hsa-miR-149-5p, hsa-miR-150-3p, hsa-miR-150-5p, hsa-miR-151a-3p, hsa-miR-151a-5p, hsa-miR-151b, hsa-miR-152-3p, hsa-miR-153-3p, hsa-miR-1537-5p, hsa-miR-1539, hsa-miR-154-3p, hsa-miR-155-3p, hsa-miR-155-5p, hsa-miR-15a-3p, hsa-miR-15a-5p, hsa-miR-15b-3p, hsa-miR-15b-5p, hsa-miR-16-1-3p, hsa-miR-16-2-3p, hsa-miR-16-5p, hsa-miR-17-3p,
hsa-miR-17-5p, hsa-miR-181a-5p, hsa-miR-181b-2-3p, hsa-miR-181b-3p, hsa-miR-181b-5p, hsa-miR-181c-5p, hsa-miR-181d-5p, hsa-miR-182-5p, hsa-miR-1825, hsa-miR-1827, hsa-miR-183-3p, hsa-miR-183-5p, hsa-miR-184, hsa-miR-185-3p, hsa-miR-185-5p, hsa-miR-186-3p, hsa-miR-186-5p, hsa-miR-187-5p, hsa-miR-188-3p, hsa-miR-188-5p, hsa-miR-18a-3p, hsa-miR-18a-5p, hsa-miR-18b-3p, hsa-miR-18b-5p, hsa-miR-1908-3p,
hsa-miR-1908-5p, hsa-miR-1909-3p, hsa-miR-1909-5p, hsa-miR-190a-3p, hsa-miR-190a-5p, hsa-miR-190b-5p, hsa-miR-191-5p, hsa-miR-1910-3p, hsa-miR-1910-5p, hsa-miR-1911-3p, hsa-miR-1912-3p, hsa-miR-1913, hsa-miR-1914-3p, hsa-miR-1915-3p, hsa-miR-1915-5p, hsa-miR-192-3p, hsa-miR-192-5p, hsa-miR-193a-3p, hsa-miR-193a-5p, hsa-miR-193b-3p, hsa-miR-193b-5p, hsa-miR-194-3p, hsa-miR-194-5p, hsa-miR-195-3p, hsa-miR-195-5p,
hsa-miR-196a-5p, hsa-miR-196b-3p, hsa-miR-196b-5p, hsa-miR-197-3p, hsa-miR-1972, hsa-miR-1976, hsa-miR-198, hsa-miR-199a-3p, hsa-miR-199a-5p, hsa-miR-199b-3p, hsa-miR-199b-5p, hsa-miR-19a-3p, hsa-miR-19a-5p, hsa-miR-19b-1-5p, hsa-miR-19b-2-5p, hsa-miR-19b-3p, hsa-miR-200a-3p, hsa-miR-200a-5p, hsa-miR-200b-3p, hsa-miR-200c-3p, hsa-miR-200c-5p, hsa-miR-202-3p, hsa-miR-203a-3p, hsa-miR-203a-5p, hsa-miR-203b-3p,
hsa-miR-204-3p, hsa-miR-204-5p, hsa-miR-205-3p, hsa-miR-205-5p, hsa-miR-2052, hsa-miR-2054, hsa-miR-206, hsa-miR-208a-3p, hsa-miR-208b-3p, hsa-miR-20a-3p, hsa-miR-20a-5p, hsa-miR-20b-5p, hsa-miR-21-3p, hsa-miR-21-5p, hsa-miR-210-3p, hsa-miR-211-3p, hsa-miR-211-5p, hsa-miR-2110, hsa-miR-2113, hsa-miR-2115-3p, hsa-miR-2115-5p, hsa-miR-2116-3p, hsa-miR-2116-5p, hsa-miR-2117, hsa-miR-212-3p,
hsa-miR-212-5p, hsa-miR-214-3p, hsa-miR-214-5p, hsa-miR-215-3p, hsa-miR-215-5p, hsa-miR-216a-3p, hsa-miR-216a-5p, hsa-miR-216b-3p, hsa-miR-216b-5p, hsa-miR-217-5p, hsa-miR-218-1-3p, hsa-miR-218-5p, hsa-miR-219a-1-3p, hsa-miR-219a-2-3p, hsa-miR-219a-5p, hsa-miR-219b-3p, hsa-miR-219b-5p, hsa-miR-22-3p, hsa-miR-22-5p, hsa-miR-221-3p, hsa-miR-221-5p, hsa-miR-222-3p, hsa-miR-222-5p, hsa-miR-223-3p, hsa-miR-223-5p,
hsa-miR-224-3p, hsa-miR-224-5p, hsa-miR-2276-3p, hsa-miR-2277-3p, hsa-miR-2278, hsa-miR-2355-5p, hsa-miR-2392, hsa-miR-23a-3p, hsa-miR-23a-5p, hsa-miR-23b-3p, hsa-miR-23b-5p, hsa-miR-24-2-5p, hsa-miR-24-3p, hsa-miR-2467-3p, hsa-miR-2467-5p, hsa-miR-25-3p, hsa-miR-25-5p, hsa-miR-2681-5p, hsa-miR-2682-3p, hsa-miR-2682-5p, hsa-miR-26a-1-3p, hsa-miR-26a-2-3p, hsa-miR-26a-5p, hsa-miR-26b-5p, hsa-miR-27a-3p,
hsa-miR-27a-5p, hsa-miR-27b-3p, hsa-miR-28-3p, hsa-miR-28-5p, hsa-miR-2861, hsa-miR-2909, hsa-miR-296-3p, hsa-miR-296-5p, hsa-miR-297, hsa-miR-298, hsa-miR-299-3p, hsa-miR-299-5p, hsa-miR-29a-3p, hsa-miR-29a-5p, hsa-miR-29b-1-5p, hsa-miR-29b-2-5p, hsa-miR-29b-3p, hsa-miR-29c-3p, hsa-miR-300, hsa-miR-301a-3p, hsa-miR-301a-5p, hsa-miR-301b-3p, hsa-miR-301b-5p, hsa-miR-302a-3p, hsa-miR-302a-5p,
hsa-miR-302b-3p, hsa-miR-302c-3p, hsa-miR-302c-5p, hsa-miR-302d-3p, hsa-miR-302e, hsa-miR-302f, hsa-miR-3064-3p, hsa-miR-3065-3p, hsa-miR-3065-5p, hsa-miR-30a-3p, hsa-miR-30a-5p, hsa-miR-30b-3p, hsa-miR-30b-5p, hsa-miR-30c-1-3p, hsa-miR-30c-2-3p, hsa-miR-30c-5p, hsa-miR-30d-3p, hsa-miR-30d-5p, hsa-miR-30e-3p, hsa-miR-30e-5p, hsa-miR-31-3p, hsa-miR-31-5p, hsa-miR-3116, hsa-miR-3117-3p, hsa-miR-3117-5p,
hsa-miR-3119, hsa-miR-3120-3p, hsa-miR-3121-5p, hsa-miR-3122, hsa-miR-3123, hsa-miR-3124-3p, hsa-miR-3125, hsa-miR-3126-5p, hsa-miR-3127-3p, hsa-miR-3127-5p, hsa-miR-3128, hsa-miR-3129-5p, hsa-miR-3130-5p, hsa-miR-3133, hsa-miR-3134, hsa-miR-3135a, hsa-miR-3135b, hsa-miR-3136-3p, hsa-miR-3139, hsa-miR-3140-3p, hsa-miR-3140-5p, hsa-miR-3143, hsa-miR-3144-3p, hsa-miR-3144-5p, hsa-miR-3145-5p,
hsa-miR-3147, hsa-miR-3148, hsa-miR-3149, hsa-miR-3150a-3p, hsa-miR-3150b-3p, hsa-miR-3152-3p, hsa-miR-3153, hsa-miR-3154, hsa-miR-3155a, hsa-miR-3155b, hsa-miR-3156-3p, hsa-miR-3156-5p, hsa-miR-3157-3p, hsa-miR-3157-5p, hsa-miR-3158-3p, hsa-miR-3158-5p, hsa-miR-3160-3p, hsa-miR-3160-5p, hsa-miR-3161, hsa-miR-3162-3p, hsa-miR-3162-5p, hsa-miR-3163, hsa-miR-3165, hsa-miR-3169, hsa-miR-3170,
hsa-miR-3173-3p, hsa-miR-3173-5p, hsa-miR-3175, hsa-miR-3177-5p, hsa-miR-3179, hsa-miR-3180, hsa-miR-3180-3p, hsa-miR-3180-5p, hsa-miR-3183, hsa-miR-3184-5p, hsa-miR-3187-5p, hsa-miR-3188, hsa-miR-3189-3p, hsa-miR-3189-5p, hsa-miR-3190-3p, hsa-miR-3190-5p, hsa-miR-3191-3p, hsa-miR-3191-5p, hsa-miR-3192-5p, hsa-miR-3193, hsa-miR-3194-3p, hsa-miR-3196, hsa-miR-3197, hsa-miR-32-3p, hsa-miR-32-5p,
hsa-miR-3200-5p, hsa-miR-3201, hsa-miR-3202, hsa-miR-320a-3p, hsa-miR-320b, hsa-miR-323a-3p, hsa-miR-323a-5p, hsa-miR-323b-3p, hsa-miR-323b-5p, hsa-miR-324-3p, hsa-miR-324-5p, hsa-miR-325, hsa-miR-326, hsa-miR-328-5p, hsa-miR-329-3p, hsa-miR-329-5p, hsa-miR-330-3p, hsa-miR-330-5p, hsa-miR-331-3p, hsa-miR-335-3p, hsa-miR-335-5p, hsa-miR-338-3p, hsa-miR-338-5p, hsa-miR-339-3p, hsa-miR-339-5p,
hsa-miR-33a-3p, hsa-miR-33b-3p, hsa-miR-33b-5p, hsa-miR-340-5p, hsa-miR-342-3p, hsa-miR-342-5p, hsa-miR-345-3p, hsa-miR-345-5p, hsa-miR-346, hsa-miR-34a-3p, hsa-miR-34a-5p, hsa-miR-34b-3p, hsa-miR-34b-5p, hsa-miR-34c-3p, hsa-miR-34c-5p, hsa-miR-3529-3p, hsa-miR-3605-5p, hsa-miR-3606-3p, hsa-miR-3606-5p, hsa-miR-3609, hsa-miR-361-5p, hsa-miR-3611, hsa-miR-3612, hsa-miR-3613-3p, hsa-miR-3614-3p,
hsa-miR-3614-5p, hsa-miR-3616-3p, hsa-miR-3616-5p, hsa-miR-3617-3p, hsa-miR-3617-5p, hsa-miR-3619-5p, hsa-miR-362-3p, hsa-miR-362-5p, hsa-miR-3620-3p, hsa-miR-3622a-3p, hsa-miR-3622b-3p, hsa-miR-3622b-5p, hsa-miR-363-3p, hsa-miR-363-5p, hsa-miR-3646, hsa-miR-3648, hsa-miR-3649, hsa-miR-3650, hsa-miR-3652, hsa-miR-3657, hsa-miR-3658, hsa-miR-3659, hsa-miR-365a-3p, hsa-miR-365b-3p, hsa-miR-3662,
hsa-miR-3663-3p, hsa-miR-3663-5p, hsa-miR-3664-3p, hsa-miR-3664-5p, hsa-miR-3665, hsa-miR-3666, hsa-miR-3667-3p, hsa-miR-3668, hsa-miR-367-3p, hsa-miR-367-5p, hsa-miR-3671, hsa-miR-3672, hsa-miR-3674, hsa-miR-3675-5p, hsa-miR-3678-3p, hsa-miR-3678-5p, hsa-miR-3679-5p, hsa-miR-3681-3p, hsa-miR-3682-5p, hsa-miR-3685, hsa-miR-3688-5p, hsa-miR-3689a-3p, hsa-miR-3689b-3p, hsa-miR-3689c, hsa-miR-3689d,
hsa-miR-369-3p, hsa-miR-3690, hsa-miR-3692-3p, hsa-miR-3692-5p, hsa-miR-370-3p, hsa-miR-370-5p, hsa-miR-3714, hsa-miR-371a-5p, hsa-miR-371b-3p, hsa-miR-371b-5p, hsa-miR-372-3p, hsa-miR-373-3p, hsa-miR-373-5p, hsa-miR-374a-3p, hsa-miR-374a-5p, hsa-miR-374b-5p, hsa-miR-374c-3p, hsa-miR-375-3p, hsa-miR-376a-3p, hsa-miR-376a-5p, hsa-miR-376b-3p, hsa-miR-376c-3p, hsa-miR-377-3p, hsa-miR-377-5p, hsa-miR-378a-3p,
hsa-miR-378a-5p, hsa-miR-378b, hsa-miR-378c, hsa-miR-378d, hsa-miR-378e, hsa-miR-378f, hsa-miR-378h, hsa-miR-378i, hsa-miR-380-5p, hsa-miR-381-3p, hsa-miR-382-3p, hsa-miR-382-5p, hsa-miR-383-3p, hsa-miR-383-5p, hsa-miR-384, hsa-miR-3907, hsa-miR-3909, hsa-miR-3910, hsa-miR-3911, hsa-miR-3912-5p, hsa-miR-3913-5p, hsa-miR-3915, hsa-miR-3916, hsa-miR-3918, hsa-miR-3919,
hsa-miR-3921, hsa-miR-3922-5p, hsa-miR-3924, hsa-miR-3925-5p, hsa-miR-3926, hsa-miR-3927-3p, hsa-miR-3927-5p, hsa-miR-3928-3p, hsa-miR-3929, hsa-miR-3934-3p, hsa-miR-3934-5p, hsa-miR-3935, hsa-miR-3936, hsa-miR-3937, hsa-miR-3938, hsa-miR-3940-5p, hsa-miR-3941, hsa-miR-3942-3p, hsa-miR-3943, hsa-miR-3972, hsa-miR-3973, hsa-miR-3975, hsa-miR-3976, hsa-miR-3978, hsa-miR-409-3p,
hsa-miR-409-5p, hsa-miR-410-3p, hsa-miR-411-5p, hsa-miR-412-3p, hsa-miR-421, hsa-miR-422a, hsa-miR-423-3p, hsa-miR-423-5p, hsa-miR-424-5p, hsa-miR-425-5p, hsa-miR-4252, hsa-miR-4253, hsa-miR-4254, hsa-miR-4255, hsa-miR-4257, hsa-miR-4260, hsa-miR-4261, hsa-miR-4262, hsa-miR-4263, hsa-miR-4264, hsa-miR-4265, hsa-miR-4266, hsa-miR-4267, hsa-miR-4268, hsa-miR-4269,
hsa-miR-4270, hsa-miR-4271, hsa-miR-4272, hsa-miR-4273, hsa-miR-4276, hsa-miR-4277, hsa-miR-4278, hsa-miR-4279, hsa-miR-4281, hsa-miR-4282, hsa-miR-4283, hsa-miR-4284, hsa-miR-4286, hsa-miR-4287, hsa-miR-4288, hsa-miR-4289, hsa-miR-429, hsa-miR-4290, hsa-miR-4291, hsa-miR-4292, hsa-miR-4295, hsa-miR-4296, hsa-miR-4297, hsa-miR-4298, hsa-miR-4299,
hsa-miR-4300, hsa-miR-4301, hsa-miR-4302, hsa-miR-4306, hsa-miR-4307, hsa-miR-4310, hsa-miR-4311, hsa-miR-4314, hsa-miR-4315, hsa-miR-4316, hsa-miR-4317, hsa-miR-4318, hsa-miR-432-3p, hsa-miR-432-5p, hsa-miR-4320, hsa-miR-4322, hsa-miR-4324, hsa-miR-4325, hsa-miR-4326, hsa-miR-4328, hsa-miR-4329, hsa-miR-433-3p, hsa-miR-433-5p, hsa-miR-4418, hsa-miR-4420,
hsa-miR-4422, hsa-miR-4423-3p, hsa-miR-4424, hsa-miR-4425, hsa-miR-4427, hsa-miR-4428, hsa-miR-4430, hsa-miR-4433a-3p, hsa-miR-4433a-5p, hsa-miR-4433b-3p, hsa-miR-4433b-5p, hsa-miR-4434, hsa-miR-4435, hsa-miR-4436a, hsa-miR-4436b-3p, hsa-miR-4438, hsa-miR-4441, hsa-miR-4443, hsa-miR-4446-3p, hsa-miR-4447, hsa-miR-4450, hsa-miR-4451, hsa-miR-4452, hsa-miR-4453, hsa-miR-4455,
hsa-miR-4456, hsa-miR-4458, hsa-miR-4463, hsa-miR-4464, hsa-miR-4465, hsa-miR-4467, hsa-miR-4468, hsa-miR-4469, hsa-miR-4470, hsa-miR-4472, hsa-miR-4474-3p, hsa-miR-4477a, hsa-miR-4478, hsa-miR-448, hsa-miR-4480, hsa-miR-4481, hsa-miR-4482-5p, hsa-miR-4483, hsa-miR-4485-5p, hsa-miR-4486, hsa-miR-4487, hsa-miR-4488, hsa-miR-4489, hsa-miR-4490, hsa-miR-4492,
hsa-miR-4495, hsa-miR-4496, hsa-miR-4498, hsa-miR-449a, hsa-miR-449b-3p, hsa-miR-449b-5p, hsa-miR-449c-5p, hsa-miR-4500, hsa-miR-4504, hsa-miR-4505, hsa-miR-4506, hsa-miR-4508, hsa-miR-450a-1-3p, hsa-miR-450a-2-3p, hsa-miR-450b-3p, hsa-miR-450b-5p, hsa-miR-4510, hsa-miR-4511, hsa-miR-4512, hsa-miR-4514, hsa-miR-4516, hsa-miR-4517, hsa-miR-4518, hsa-miR-4519, hsa-miR-451a,
hsa-miR-451b, hsa-miR-452-5p, hsa-miR-4524a-3p, hsa-miR-4524a-5p, hsa-miR-4524b-3p, hsa-miR-4524b-5p, hsa-miR-4525, hsa-miR-4527, hsa-miR-4530, hsa-miR-4531, hsa-miR-4533, hsa-miR-4534, hsa-miR-4535, hsa-miR-4537, hsa-miR-4538, hsa-miR-4539, hsa-miR-454-3p, hsa-miR-454-5p, hsa-miR-455-3p, hsa-miR-455-5p, hsa-miR-4632-3p, hsa-miR-4632-5p, hsa-miR-4633-3p, hsa-miR-4635, hsa-miR-4638-3p,
hsa-miR-4638-5p, hsa-miR-4639-3p, hsa-miR-4639-5p, hsa-miR-4640-5p, hsa-miR-4641, hsa-miR-4642, hsa-miR-4643, hsa-miR-4644, hsa-miR-4645-3p, hsa-miR-4645-5p, hsa-miR-4646-5p, hsa-miR-4648, hsa-miR-4649-3p, hsa-miR-4649-5p, hsa-miR-4650-3p, hsa-miR-4650-5p, hsa-miR-4651, hsa-miR-4652-3p, hsa-miR-4652-5p, hsa-miR-4653-3p, hsa-miR-4653-5p, hsa-miR-4654, hsa-miR-4655-5p, hsa-miR-4658, hsa-miR-4659a-3p,
hsa-miR-4659b-3p, hsa-miR-466, hsa-miR-4660, hsa-miR-4662a-3p, hsa-miR-4664-5p, hsa-miR-4665-5p, hsa-miR-4666a-3p, hsa-miR-4666a-5p, hsa-miR-4666b, hsa-miR-4667-3p, hsa-miR-4667-5p, hsa-miR-4668-3p, hsa-miR-4668-5p, hsa-miR-4669, hsa-miR-4670-3p, hsa-miR-4670-5p, hsa-miR-4672, hsa-miR-4673, hsa-miR-4675, hsa-miR-4676-3p, hsa-miR-4677-3p, hsa-miR-4677-5p, hsa-miR-4679, hsa-miR-4680-3p, hsa-miR-4680-5p,
hsa-miR-4681, hsa-miR-4682, hsa-miR-4683, hsa-miR-4684-5p, hsa-miR-4685-3p, hsa-miR-4685-5p, hsa-miR-4686, hsa-miR-4688, hsa-miR-4689, hsa-miR-4690-3p, hsa-miR-4691-3p, hsa-miR-4691-5p, hsa-miR-4692, hsa-miR-4693-3p, hsa-miR-4693-5p, hsa-miR-4694-3p, hsa-miR-4695-3p, hsa-miR-4695-5p, hsa-miR-4696, hsa-miR-4697-3p, hsa-miR-4697-5p, hsa-miR-4698, hsa-miR-4700-3p, hsa-miR-4700-5p, hsa-miR-4701-5p
